Organism: Homo sapiens
Source: Harmonizome dataset Pathway Commons Protein-Protein Interactions
Set type: interacting protein
Association: protein-protein associations from low-throughput or high-throughput protein-protein interaction data
Measurement: association by data aggregation

Genes (956):
AARS1, ABAT, ABCF1, ABI1, ABR, ACAA1, ACACA, ACAD9, ACADVL, ACAP2, ACBD5, ACLY, ACO2, ACP1, ACSF2, ACSL3, ACSL4, ACSL5, ACSS2, ACTA2, ACTB, ACTC1, ACTG1, ACTN1, ACTN4,
ADAP1, ADD1, ADD3, ADGRB2, ADRM1, AGK, AGPS, AGR2, AGTRAP, AHNAK, AIMP1, AIP, AKT1, ALDH1B1, ALDOA, ALDOC, ALYREF, ANAPC7, ANKFY1, ANP32A, ANP32B, ANPEP, ANXA11, ANXA2, ANXA6,
ANXA7, ANXA9, AP1B1, AP1S1, AP2A1, AP2A2, AP2B1, AP2M1, AP3B1, AP3D1, AP3M1, AP3S1, APEX1, APPL2, ARAF, ARAP3, ARCN1, ARF1, ARF3, ARF4, ARF5, ARF6, ARFGEF1, ARFGEF2, ARFRP1,
ARHGAP17, ARHGAP18, ARHGAP8, ARHGDIB, ARHGEF1, ARHGEF10L, ARHGEF2, ARHGEF26, ARL1, ARL15, ARL2, ARL5A, ARL6IP1, ARL8B, ARPC4, ARRB1, ASAH1, ASNS, ATG3, ATIC, ATP1A1, ATP2A2, ATP5F1B, ATP6V0C, ATP6V1A,
ATP6V1B2, ATP6V1C2, ATP6V1D, ATP6V1E1, ATP6V1H, ATR, B3GAT3, BABAM2, BAG6, BAIAP2, BCAP31, BIN1, BLOC1S1, BLOC1S2, BLOC1S4, BNIP1, BNIP2, BNIPL, BPNT1, BZW1, BZW2, C11orf58, CAB39, CAD, CALM1,
CALR, CAND1, CAPG, CAPZA1, CAPZA2, CAPZB, CASK, CASP3, CBS, CCDC22, CCT7, CD9, CDC23, CDC42, CDC42BPB, CDC42BPG, CDC42SE2, CDC73, CDH1, CDIPT, CDK1, CDK11A, CDK2, CDK5, CES2,
CFL1, CHEK1, CHEK2, CHMP2A, CHMP4B, CHMP6, CHP1, CIB1, CISD2, CKAP5, CLASP2, CLCN7, CLIC1, CLN5, CLPB, CLTA, CLTC, CLTCL1, CNDP2, CNN2, CNOT9, COASY, COG1, COG3, COG4,
COG5, COG6, COPA, COPB1, COPB2, COPE, COPG1, COPG2, COPS2, COPS3, COPS4, COPS5, COPS6, COPS7A, COPS7B, COPS8, COPZ1, CPLX1, CPT1A, CS, CSE1L, CSNK1D, CSNK2A2, CTNNB1, CTNND1,
CTSA, CTSD, CTTN, CUL2, CUL3, CUL4A, CUX1, CYFIP1, CYTH1, CYTH2, CYTH3, DAGLB, DCPH1, DCTN2, DDX3X, DGKQ, DHX29, DHX9, DIAPH1, DNAAF5, DNM1L, DNM2, DOCK1, DOCK5, DOP1B,
DRG1, DSP, DSTN, DTD1, DTNBP1, DTYMK, DUSP23, DUSP3, DYNC1H1, DYNC1I2, DYNC1LI1, DYNC1LI2, DYNLL1, DYNLRB1, ECPAS, ECSIT, EEF1A1, EEF1A2, EEF1G, EEF2, EFHD2, EGFR, EHD1, EHD4, EIF4A1,
EIF4G3, ELMO1, ELMO3, ENO1, EPB41L1, EPB41L2, EPB41L5, EPCAM, EPHB2, ERAP1, ERBB3, ERBIN, ERGIC1, ERGIC2, ERLIN2, ESYT1, ETFA, ETHE1, EXOC1, EXOC2, EXOC3, EXOC4, EXOC5, EXOC6, EXOC7,
EXOC8, EXPH5, EZR, FANCD2, FANCI, FAR2, FASN, FDFT1, FERMT1, FERMT2, FGD3, FGD4, FIG4, FIS1, FKBP1A, FLII, FLNA, FLNB, FLNC, FNBP1L, FNTA, FNTB, FUBP1, G3BP1, G6PD,
GADD45GIP1, GALC, GANAB, GAPDH, GAPVD1, GARS1, GBA1, GBF1, GCN1, GDI1, GDI2, GLMN, GM2A, GNA11, GNAQ, GNE, GNPAT, GOLGA7, GOLIM4, GOLPH3, GOLPH3L, GOLT1B, GOPC, GOSR1, GOSR2,
GOT1, GPA33, GPI, GPN1, GPRC5A, GRTP1, GSK3B, GSN, GTF3C4, GTPBP1, HADHA, HADHB, HAUS1, HAUS3, HAX1, HDHD5, HEBP2, HGS, HIP1, HIP1R, HLA-A, HLA-B, HLA-H, HMGB1, HMGCR,
HNRNPA2B1, HNRNPK, HOOK1, HOOK2, HSD17B4, HSDL2, HSP90AA1, HSP90AB1, HSP90B1, HSPA1B, HSPA5, HSPA8, HSPA9, HSPB1, HSPD1, HSPE1, HSPH1, HTT, HUWE1, HYOU1, IDH1, IDH2, ILF3, ILK, INPP4B,
IPO4, IPO5, IPO7, IQGAP1, IQGAP2, IQGAP3, IRF9, IST1, ITGA6, ITGB1, ITGB4, ITPK1, ITPR1, JAK1, JUP, KHDRBS1, KIF11, KIF1B, KIF5B, KLC1, KLC2, KLC4, KNTC1, KPNB1, KRAS,
KRT10, KRT18, KRT19, KRT77, KRT8, KYNU, LAMP1, LAMP2, LAMTOR3, LANCL1, LAP3, LASP1, LBR, LDHA, LEMD3, LGALS3, LGALS4, LIN7C, LLGL2, LRBA, LRPPRC, LRRC59, LSG1, LTN1, LYN,
MAD2L1, MAP1S, MAP2K2, MAP2K3, MAP2K4, MAP7, MAPK1, MAPK13, MAPK14, MAPK3, MAPK8, MAPKAPK2, MARCKSL1, MARK2, MCM2, MCM5, MDH2, MED14, MINPP1, MOB1B, MOGS, MON2, MOSPD2, MROH1, MSN,
MTHFD1, MTOR, MVB12A, MVP, MX1, MYH10, MYH11, MYH14, MYH9, MYL12B, MYL6, MYL6B, MYO18A, MYO1B, MYO1C, MYO1E, MYO1F, MYO6, MYOF, NAA15, NAAA, NACA, NADSYN1, NAGLU, NAP1L1,
NAPA, NAPG, NCAPG, NCKAP1, NCSTN, NEDD1, NEDD4, NEDD8, NEK6, NEK9, NEU1, NF1, NF2, NHERF1, NIBAN2, NIF3L1, NIPSNAP1, NIPSNAP2, NKIRAS2, NME1, NME2, NPEPPS, NPM1, NRAS, NSDHL,
NSF, NTPCR, NUDC, NUDT4, NUMA1, OLA1, OPA1, OSBP, OSBPL11, OSBPL3, OSBPL8, OTUB1, OXSR1, P4HB, PABPC1, PACSIN2, PAICS, PCBP1, PCK2, PCNA, PCTP, PCYOX1, PDCD4, PDCD6, PDIA3,
PDIA4, PDS5A, PDS5B, PDXK, PDZD8, PFKFB2, PFKL, PFKM, PFKP, PFN1, PGAM1, PGAM5, PGK1, PGM2, PHB1, PHGDH, PHLDA2, PHLDA3, PHLDB1, PICK1, PIGS, PIK3R1, PIK3R4, PIP4K2C, PITPNA,
PITPNB, PITPNM1, PKLR, PKM, PKN2, PLA2G4A, PLCB3, PLCD3, PLEK2, PLEKHA1, PLEKHF2, PLIN3, PLLP, PLS1, PMF1, POTEE, PPIA, PPIB, PPM1B, PPP1CA, PPP2R1A, PPP2R1B, PPP2R2A, PPP2R2D, PPT1,
PRDX1, PRDX2, PRDX3, PRDX6, PRKAA1, PRKAB1, PRKAG1, PRKAR2A, PRKCA, PRKDC, PRPF8, PRPS2, PRXL2A, PSAP, PSEN1, PSMA5, PSMA7, PSMB2, PSMC1, PSMC6, PSMD2, PSMD6, PTER, PTGES2, PTK2,
PTK2B, PTP4A1, PTPN1, PTPN11, PTPN6, PTPN9, PUS1, PYGB, RAB10, RAB11A, RAB11B, RAB13, RAB18, RAB1A, RAB1B, RAB20, RAB21, RAB25, RAB2A, RAB35, RAB3GAP2, RAB43, RAB5A, RAB5B, RAB5C,
RAB6A, RAB7A, RAB8A, RAB9A, RABL2A, RABL6, RAC1, RAC2, RAC3, RACK1, RALA, RALB, RAN, RANBP1, RANGAP1, RAP1A, RAP1GDS1, RAP2B, RAP2C, RASA1, RB1, RBX1, RCC2, REPS1, RHEB,
RHOA, RHOB, RHOBTB1, RHOBTB2, RHOC, RHOD, RHOF, RHOG, RHOH, RHOJ, RHOQ, RHOT1, RHOT2, RHOU, RHOV, RIC8A, RIN1, RINT1, RMND1, ROCK1, RPL18, RPL31, RPLP0, RPN1, RPN2,
RPS10, RPS11, RPS14, RPS16, RPS19, RPS2, RPS24, RPS25, RPS6KA1, RPS6KA3, RPS6KA4, RPS6KA5, RPS7, RRAS, RRAS2, RSU1, RTCB, RUFY1, RUVBL1, SACM1L, SAR1A, SARNP, SARS1, SCAMP1, SCAMP2,
SCAMP3, SCAMP4, SCARB2, SCCPDH, SCFD2, SCP2, SCYL1, SDF4, SEC22B, SEC23A, SEC31A, SEC61A1, SEC61B, SEC61G, SEL1L, SELENBP1, SEPTIN10, SEPTIN11, SEPTIN2, SEPTIN7, SEPTIN8, SEPTIN9, SERBP1, SERPINB1, SERPINB6,
SET, SF3B1, SFT2D2, SFXN1, SGK3, SGPL1, SGTA, SH2D3A, SH3BP1, SH3GL2, SH3GLB1, SH3GLB2, SHD, SHMT2, SIGMAR1, SIN3A, SKP1, SLC25A1, SLC25A24, SLC25A3, SLC25A5, SLC30A9, SLC3A2, SMAD2, SMAD4,
SMARCD3, SMC1A, SMC3, SMC4, SMG1, SNAP23, SNAP29, SNAPIN, SNF8, SNTB2, SNX1, SNX12, SNX13, SNX14, SNX15, SNX17, SNX2, SNX27, SNX3, SNX4, SNX5, SNX6, SNX7, SNX8, SNX9,
SOX2, SPC25, SPTAN1, SPTBN1, SQOR, SRC, SRP14, SRP54, SRP68, SRP72, SRP9, SRPK1, SSBP1, SSRP1, ST13P4, STAM, STARD10, STARD7, STAT1, STAT3, STAT5A, STAT5B, STAT6, STEAP3, STK38,
STK39, STOML2, STRN3, STX12, STX17, STX18, STX3, STX4, STX5, STX7, STXBP2, STXBP3, STXBP5, SUPT16H, SYK, SYNCRIP, SYNE1, SYNJ2BP, TAGLN2, TALDO1, TAOK1, TAOK3, TAP1, TAP2, TAX1BP1,
TBC1D1, TBC1D10B, TBC1D15, TBC1D17, TBC1D4, TBC1D9B, TELO2, TFRC, TGFBRAP1, TIMM44, TJP2, TKFC, TKT, TLN1, TM9SF1, TMED1, TMED10, TMEM109, TMEM33, TMOD2, TMOD3, TMPO, TMX1, TNFAIP8, TNK1,
TNPO1, TNPO2, TP53I3, TPD52, TPD52L2, TPI1, TPM1, TPM3, TPT1, TRAP1, TRAPPC3, TRAPPC4, TRAPPC5, TRIM25, TRIM28, TSC1, TSG101, TSPAN8, TTC19, TTC39B, TTI1, TUBA1A, TUBA1B, TUBA1C, TUBA3C,
TUBA4A, TUBB, TUBB1, TUBB2A, TUBB3, TUBB4B, TUBGCP2, TXLNA, TXN, UBA1, UBC, UBE2L3, UBE2N, UBE2O, UBQLN1, UBXN1, UCK2, UGDH, UNC45A, UNC93B1, URGCP, USE1, USO1, USP9X, VAC14,
VAMP3, VAPA, VAPB, VASP, VAV1, VAV2, VAV3, VCL, VCP, VPS11, VPS16, VPS18, VPS25, VPS26A, VPS28, VPS29, VPS33A, VPS33B, VPS35, VPS36, VPS37B, VPS39, VPS45, VPS51, VPS52,
VRK1, VSNL1, VTA1, WAS, WASH2P, WASHC4, WASHC5, WDFY1, WDFY3, WDR1, WDR11, WLS, XPO1, XPO4, XPO5, XPO7, XPOT, XRCC5, XRCC6, YBX1, YBX3, YIF1A, YKT6, YWHAB, YWHAE,
YWHAZ, ZC3H15, ZFPL1, ZNFX1, ZW10, ZWILCH

Set: ARHGAP1
Rho GTPase activating protein 1. This gene encodes a member of a large family of proteins that activate Rho-type guanosine triphosphate (GTP) metabolizing enzymes. The encoded protein contains a SRC homology 3 domain and interacts with Bcl-2-associated protein family members. [provided by RefSeq, Aug 2012] (NCBI Entrez Gene Database, 392)
Link: http://www.ncbi.nlm.nih.gov/gene/392
